Organism: Homo sapiens
Source: ChEA3 tissue library, all tissues
Content: genes co-expressed with the factor in samples of this tissue

Co-expressed genes (300):
TRAV23DV6, ABBA01000934.1, HNRNPA1P17, SLC35G3, PPIAP26, RP3-334F4.2, RP11-333A23.1, AC079807.1, AL590762.11, RLIMP2, TRBJ1-5, WWP1P1, H2AZP6, AL161905.1, RPL18P11, CTD-3214H19.12, CALM2P1, SUMO2P10, TRBV12-5, RP11-359H3.1, ADCK5, RP3-467N11.2, RPL17P2, NDUFA12, PPIAP11,
RPL5P25, AC096664.1, CTD-2206G10.2, ANTXRL, FDPSP8, RPS17P5, BP-2171C21.6, SNRPE, RP11-6C10.1, PPIAP29, RPL10P3, RP11-24H1.1, AC017083.2, RP11-168J18.6, RP11-57C13.5, TSPY2, RP11-796G6.1, RP11-422P24.9, SLC9A3P3, LDHB, RPL21P111, BEST2, PPIAP21, AC007679.1, RPS26P56,
RP11-234A1.1, RP11-775J23.2, IGBP1P4, MICOS10, RP11-615I16.1, RP11-52B19.1, BTF3P2, RP11-644F5.15, PSMB1, MRPL55, HLA-U, HMGN1P35, NIP7, SNRPD2, AL356585.1, AL356585.2, RP11-367G18.2, SFXN2, AP000662.9, SPDYE7P, RP11-195C7.3, RP11-339A7.1, C1orf174, RAN, HMGB3P7,
MRPL13, RP11-151F5.2, IFT25, AIMP2, CISD1, RP11-166B2.1, RP11-700P18.1, ZNF706, ASF1A, SNRPEP5, SPANXD, RPL34P18, MRPS24, COPS3, COA4, RP11-336N8.3, RP3-393E18.1, AC018463.5, RPL26P37, RP11-415I12.1, RPL21P8, RP11-613M5.2, RP11-446P9.1, ITPA, RPL39,
TRBJ2-7, SNRPG, TMX1, AC004076.7, RP11-330L19.2, ZNF773, FKBP1C, LSM7, POP7, RPL21P39, TRIAP1, NME1, SEC61B, RPL23AP46, GINS2, SNRPC, RPL21P7, RPL23AP57, PPIAP6, FIGNL1, RPS14P8, SSBP1, RP11-405L18.4, SUMO2P20, NDUFB6,
HELT, HNRNPA1P62, RP5-1097F14.1, NDUFB8P2, RPL21P134, RPL7P12, ATP8B5P, RP11-16F15.2, RPS10P5, PPIAP31, RP11-570P14.1, AC073055.2, SNRPEP2, C4orf33, RPL21P33, RPL21P75, RIOK2, RP11-220I1.4, MSH2, RPL7P49, RP11-646D13.1, MRPL52, ELOBP2, PSMA6P1, APEX1,
RP11-471L13.3, AC110299.5, KBTBD3, RPL39L, ATP5MK, AC098614.1, RPS27A, MRPL18, RP11-267J23.1, SPANXC, RPL34P31, MTCYBP32, PTGES3, HINT1, RPS20P15, SF3B6, SNRPB2, RP11-120J4.1, RP11-436H11.1, RPSAP15, MED27, PTGES3P2, MOSPD3, LAMTOR5, RP11-391L3.5,
CTB-31N19.4, CTC-487M23.8, RP11-48B14.1, AP000619.5, EMC7, EMC6, LRRC8D, C11orf58, RP11-220D10.1, RP4-725G10.3, TMEM126B, NHP2, RP1-72A23.3, TXNDC17, MRPL2, HNRNPA3P3, RP11-162A23.5, POLR2L, RP11-140L24.3, PAK1IP1, CHCHD5, STAT4, RPS13, HNRNPA1P6, MRPL11,
PPIAL4C, RP11-248J23.5, PSMA2, HSBP1, UQCRH, AC008155.1, PPIA, ABRACL, ZNG1B, RPL12P8, MRPL53, CD8B2, RP11-472I20.5, MRPL15, RPL4P5, PPIAP25, LSM6, RP13-210D15.8, RP11-114H23.3, SUMO2, TMEM147, TCF15, RP11-977G19.10, HNRNPA1P63, SDAD1,
POLR2J, RP11-20O24.1, MAD2L1, MRPS31P4, RPL34P27, AC004158.1, MED19, DCUN1D5, RPS3AP39, TXNP5, RPL23AP55, HNRNPA1P35, RP11-215A21.2, PTRHD1, RP11-228M15.1, OCIAD2, MRPL21, MED11, PFDN1, KRT18P17, RP11-289K10.1, RPL4P2, ILF2, MAP2K6, POT1,
AC009950.1, BMS1P2, FDPSP1, RPL17P22, RPL15, EEF1A1P10, ATP5MC1, MRPL1, HNRNPC, EEF1E1, AC017081.1, AC017081.3, DTYMK, RPL30P4, RNASEH2A, SNRPA1, NDUFAF6, AC005786.3, RP4-612B18.1, ANTXRLP1, RBX1, ANAPC11, MRPL32, ATP5IF1, RPS26P28,
ABC13-47656900H15.1, RPL5P20, EXOSC4, RP11-681N23.1, RPL7P32, MIF, GMNN, ELP2, AC091492.2, GPR179, RPP40, ZNF826P, HMGN3, RNASEH1, POLR2G, HIKESHI, GNB1L, RP11-355O1.7, RAMP2, WDR43, CTD-2192J16.15, PPIAP13, SEM1, POMP, LSM4

Transcription factor: ZNF749 (zinc finger protein 749)
